# corneal epithelial cell differentiation

Organism: Mus musculus
Source: Gene Ontology annotations
Aspect: biological process
Evidence codes: IMP mutant phenotype

The process in which a relatively unspecialized cell acquires specialized features of an corneal epithelial cell, any of the cells making up an corneal epithelium.

Genes annotated directly (1):
- Cmtm6 (CKLF-like MARVEL transmembrane domain containing 6): acts upstream of or within, IMP PMID:38165704

Identifier: GO:0160122
Parent terms: is a epithelial cell differentiation
